Relations of Homo sapiens OR2G6 in curated interaction databases, through Pathway Commons

OR2G6 interacts with ATP2B4 (BioGRID) [PMID 33961781]; BRAF (BioGRID) [PMID 33961781]; CDK3 (IntAct/BioGRID) [PMID 32296183]; DPY19L4 (BioGRID) [PMID 33961781]; ERMP1 (BioGRID) [PMID 33961781]; KIAA1549 (BioGRID) [PMID 33961781]; LRP10 (BioGRID) [PMID 33961781]; MINDY1 (BioGRID) [PMID 33961781]; PLAA (BioGRID) [PMID 33961781]; RHBDD1 (BioGRID) [PMID 33961781]; SLC12A4 (BioGRID) [PMID 33961781]; SLC12A6 (BioGRID) [PMID 33961781]; SLC44A5 (BioGRID) [PMID 33961781]; SLC47A1 (BioGRID) [PMID 33961781]; TAX1BP1 (BioGRID) [PMID 33961781]; UBB (BioGRID) [PMID 33961781]; UBL7 (BioGRID) [PMID 33961781].